# OBSCN

Organism: Homo sapiens
Source: Harmonizome dataset NURSA Protein-Protein Interactions
Set type: interacting protein
Association: protein-protein associations by co-occurrence of proteins in complexes recovered using IP-MS
Measurement: protein complex by immuno-precipitation followed by mass spectrometry

obscurin, cytoskeletal calmodulin and titin-interacting RhoGEF. The obscurin gene spans more than 150 kb, contains over 80 exons and encodes a protein of approximately 720 kDa. The encoded protein contains 68 Ig domains, 2 fibronectin domains, 1 calcium/calmodulin-binding domain, 1 RhoGEF domain with an associated PH domain, and 2 serine-threonine kinase domains. This protein belongs to the family of giant sacromeric signaling proteins that includes titin and nebulin, and may have a role in the organization of myofibrils during assembly and may mediate interactions between the sarcoplasmic reticulum and myofibrils. Alternatively spliced transcript variants encoding different isoforms have been identified. [provided by RefSeq, Jul 2008] (NCBI Entrez Gene Database, 84033)

Genes (1):
- ZNF318 (zinc finger protein 318)

Link: http://www.ncbi.nlm.nih.gov/gene/84033
